Drug targets in DrugBank (Homo sapiens), drug, status and target genes

5-Bromo-N-[(2S)-2,3-dihydroxypropoxy]-3,4-difluoro-2-[(2-fluoro-4-iodophenyl)amino]benzamide (experimental): MAP2K1
Binimetinib (approved): MAP2K1, MAP2K2
Cobimetinib (approved): MAP2K1
Mirdametinib (status not stated): MAP2K1
N-(5-{3,4-difluoro-2-[(2-fluoro-4-iodophenyl)amino]phenyl}-1,3,4-oxadiazol-2-yl)ethane-1,2-diamine (experimental): MAP2K1
PD-98059 (status not stated): MAP2K1, MAP2K2
Pimasertib (status not stated): MAP2K1
Selumetinib (approved): MAP2K1, MAP2K2
Trametinib (approved): MAP2K1, MAP2K2
Encorafenib (approved): MAP2K4, CCND1, STK36, LIMK2, LIMK1, MAPK10, MAPK9, BRAF, MAPK8, RAF1
AZD-8330 (status not stated): MAP3K1
U-0126 (status not stated): MAP3K1, MAP3K2
Selonsertib (status not stated): MAP3K5
12-(2-hydroxyethyl)-2-(1-methylethoxy)-13,14-dihydronaphtho[2,1-a]pyrrolo[3,4-c]carbazol-5(12H)-one (experimental): MAP3K9
(3R,5Z,8S,9S,11E)-8,9,16-TRIHYDROXY-14-METHOXY-3-METHYL-3,4,9,10-TETRAHYDRO-1H-2-BENZOXACYCLOTETRADECINE-1,7(8H)-DIONE (experimental): MAPK1
(S)-N-(1-(3-CHLORO-4-FLUOROPHENYL)-2-HYDROXYETHYL)-4-(4-(3-CHLOROPHENYL)-1H-PYRAZOL-3-YL)-1H-PYRROLE-2-CARBOXAMIDE (experimental): MAPK1
4-[4-(4-Fluorophenyl)-2-[4-[(R)-methylsulfinyl]phenyl]-1H-imidazol-5-yl]pyridine (experimental): MAPK1, MAPK14
5-(2-PHENYLPYRAZOLO[1,5-A]PYRIDIN-3-YL)-1H-PYRAZOLO[3,4-C]PYRIDAZIN-3-AMINE (experimental): MAPK1
Colforsin (experimental): MAPK1, CFTR, GNAS, ADCY2, ADCY1, KCNMA1, ADCY5, CREBBP, MUC2, SERPINE1
Hypothemycin (experimental): MAPK1
N,N-DIMETHYL-4-(4-PHENYL-1H-PYRAZOL-3-YL)-1H-PYRROLE-2-CARBOXAMIDE (experimental): MAPK1
N-BENZYL-4-[4-(3-CHLOROPHENYL)-1H-PYRAZOL-3-YL]-1H-PYRROLE-2-CARBOXAMIDE (experimental): MAPK1, MAPK10
Phosphonothreonine (experimental): MAPK1, PRKCQ, S100A11, RHO, AURKA, PRKACA, CDK7, PRKACB, MAPK12
Ravoxertinib (status not stated): MAPK1, MAPK3
SB220025 (experimental): MAPK1, MAPK14
Seliciclib (status not stated): MAPK1, MAPK3, CDK1, CSNK1E, CDK9, CDK7, CDK2
Temuterkib (status not stated): MAPK1
Turpentine (approved, experimental): MAPK1
Ulixertinib (status not stated): MAPK1, MAPK3, EPHB2
[4-({5-(AMINOCARBONYL)-4-[(3-METHYLPHENYL)AMINO]PYRIMIDIN-2-YL}AMINO)PHENYL]ACETIC ACID (experimental): MAPK1, IRS1, INSR
(3E)-5-fluoro-1-[(6-fluoro-4H-1,3-benzodioxin-8-yl)methyl]-1H-indole-2,3-dione 3-oxime (experimental): MAPK10
(3Z)-1-[(6-fluoro-4H-1,3-benzodioxin-8-yl)methyl]-4-[(E)-2-phenylethenyl]-1H-indole-2,3-dione 3-oxime (experimental): MAPK10
(3Z)-1-[(6-fluoro-4H-1,3-benzodioxin-8-yl)methyl]-4-phenyl-1H-indole-2,3-dione 3-oxime (experimental): MAPK10
1-(3-bromophenyl)-7-chloro-6-methoxy-3,4-dihydroisoquinoline (experimental): MAPK10
2-{4-[(4-imidazo[1,2-a]pyridin-3-ylpyrimidin-2-yl)amino]piperidin-1-yl}-N-methylacetamide (experimental): MAPK10
4-{[5-chloro-4-(1H-indol-3-yl)pyrimidin-2-yl]amino}-N-ethylpiperidine-1-carboxamide (experimental): MAPK10
5-bromo-N-(3-chloro-2-(4-(prop-2-ynyl)piperazin-1-yl)phenyl)furan-2-carboxamide (experimental): MAPK10
9-(4-Hydroxyphenyl)-2,7-Phenanthroline (experimental): MAPK10
CC-401 (status not stated): MAPK10, MAPK9, MAPK8
Cyclohexyl-{4-[5-(3,4-Dichlorophenyl)-2-Piperidin-4-Yl-3-Propyl-3h-Imidazol-4-Yl]-Pyrimidin-2-Yl}Amine (experimental): MAPK10
